Set: abnormal interleukin-4 secretion
Species: Mus musculus (genes given as human orthologs)
Database: Harmonizome dataset MPO Gene-Phenotype Associations
Description: anomaly in the production or release of a soluble factor produced by activated T-cells that induces the expression of MHC class II genes and FC receptors on B-cells and causes their proliferation and differentiation; it also acts on T-cells, mast cells and several other hematopoietic lineage cells (Mammalian Phenotype Ontology, MP_0008698)
Link: http://www.informatics.jax.org/searches/Phat.cgi?id=MP:0008698
Set type: phenotype
Association: gene-phenotype associations from phenotyping studies of knockout mice
Measurement: association by various assays depending on phenotype

Genes (104):
IFNB1 TNFSF13 CTLA4 IL33R POU2AF1 CD274 TNFRSF21 CISH GPR84 NFATC2 IL20RB SAMSN1 MMP9 DMD B2M C3AR1 RAD50 CCR6 ARHGEF5 CLEC10A CADM1 CCL13 STAT4 TNFSF11 IL6ST
VAV1 PPP3CA MBP RNF128 NFATC2IP VTCN1 SASH3 MARK2 SH2D2A NFATC1 CD28 EBI3 GADD45B IL25 BATF TNFSF14 ATF3 CCRL2 IL1B CHI3L1 CXCL16 GATA3 IL4R FPR2 HAVCR1
IL4 RSAD2 HRH1 CCR5 TIPE2 MGAT5 MIR155 FYN BHLHE41 IL27RA IL13RA2 TNFRSF9 RFTN1 GIMAP1-GIMAP5 MIF CCR4 TNFSF4 SPP1 MAF MAP4K3 RBPJ HCST DTX1 DUSP4 CTSE
MEFV ORAI1 EIF2AK2 IL2RG PPIA IL13 ITK FLG NFKB2 IL21R CLNK SLAMF6 CD300LF SIRT7 PRKCQ VIPR2 IFNG LAT GPR34 AHNAK STK4 IL6 NFKB1 ICOS STAT6
E2F1 CD1D NFIL3 ICOSLG
